# positive regulation of centrosome duplication

Organism: Xenopus tropicalis
Source: Gene Ontology annotations
Aspect: biological process
Evidence codes: IEA electronic annotation

Any process that increases the frequency, rate or extent of centrosome duplication. Centrosome duplication is the replication of a centrosome, a structure comprised of a pair of centrioles and peri-centriolar material from which a microtubule spindle apparatus is organized.

Genes annotated directly (1):
- rock2 (Rho-associated, coiled-coil containing protein kinase 2): acts upstream of or within, IEA

Identifier: GO:0010825
Parent terms: is a regulation of centrosome duplication; is a positive regulation of cell cycle process
Regulates: positively regulates centrosome duplication
